# Netilmicin Action Pathway

Organism: Homo sapiens
Source: SMPDB, Enrichment Map gene sets

Genes (1):
- rplS

Identifier: SMP0000257
